# Weill-Marchesani syndrome 4

Organism: Rattus norvegicus
Source: Rat Genome Database disease ontology annotations
Evidence codes: ISO sequence orthology

A Weill-Marchesani syndrome that has material basis in homozygous mutation in the ADAMTS17 gene on chromosome 15q26.

Genes annotated directly (3):
- Adamts17 (ADAM metallopeptidase with thrombospondin type 1 motif, 17): ISO from CTD; ISO from OMIM; ISO from ClinVar PMID:19836009
- Adamtsl4 (ADAMTS-like 4): ISO from ClinVar PMID:24802351
- Fbn1 (fibrillin 1): ISO from ClinVar PMID:16571647

Identifier: DOID:0061276
Synonyms: ADAMTS17-RELATED CONDITION; ADAMTS17-RELATED DISORDER; WEILL-MARCHESANI 4 SYNDROME, RECESSIVE; Weill-Marchesani-like syndrome; WMS4; WMSL
Parent terms: is a Weill-Marchesani syndrome; is a autosomal recessive disease
